Organism: Mus musculus
Source: Alliance of Genome Resources disease annotations
Evidence codes: IEA electronic annotation

Associated genes (1):
- Synj1 (synaptojanin 1): implicated via orthology, IEA based on SYNJ1 (Hsa)

Disease: developmental and epileptic encephalopathy 53
A developmental and epileptic encephalopathy characterized by infantile onset of intractable seizures, hypotonia, poor or absent global development, severe intellectual disability and spastic quadriplegia that has material basis in homozygous or compound heterozygous mutation in the SYNJ1 gene on chromosome 21q22.
Identifier: DOID:0080464
Synonyms: DEE53; early infantile epileptic encephalopathy 53; EIEE53
Parent terms: is a early infantile epileptic encephalopathy; is a autosomal recessive disease; is a developmental and epileptic encephalopathy
